Organism: Sus scrofa
Source: Gene Ontology annotations
Aspect: molecular function
Evidence codes: IBA biological aspect of ancestor; IEA electronic annotation

Genes annotated directly (2):
- PPP2CA: contributes to, IEA
- PPP2R1A: contributes to, IEA

Genes annotated directly: enables, IEA (46):
TIMM50 PPP5C PPP1R3E GAK PPM1H DUSP16 DNAJC6 DUSP26 CDC25A TNS2 CTDNEP1 A0A8W4FAN2 PTPMT1 POC1A DUSP9 PTPRK CDKN3 SSU72 PPM1N CTDP1 TNS1 PTPN18 PTPN22 PPM1B DUSP6
PPM1A PPP1CB TNS3 UBLCP1 PPP1R3D PTPN11 HTT A0A4X1STL2 F1RF65 RNGTT PPEF1 PDXP F1RF63 MTM1 PTEN PPM1G PTPN12 EPM2A LOC100625564 PTPRF PTPN1

Genes annotated directly: enables, IBA; IEA (4):
- DUSP2
- SSH1
- SSH2
- SSH3

Genes annotated directly: enables, IBA (4):
- DUSP5
- DUSP1
- DUSP4
- CTDSPL2

Further genes annotated to more specific terms (109):
PPM1J, EYA1, PPP2CB, MTMR8, PPM1F, DUSP11, PDP1, PGAM5, CDC25C, PHLPP1, RPRD1B, PTPRT, PHPT1, PPP3CA, PTPN6, PTPRU, PTPRE, TAB1, MTMR4, PTPRJ, EYA4, PPP3CB, CTDSP2, PHLPP2, DUSP3,
PTPRA, I3LCL5, CTDSP1, A0A4X1VCV5, DUSP19, PGP, DUSP13B, PPA1, DUSP8, PTPRO, PTPN14, RIPK1, PTPRH, PPM1L, PTPN21, PTPRM, CDC25B, PTPRV, PPM1D, PTP4A1, PPP1CA, RPRD1A, PTPRD, PP2D1, EYA3,
PTPN3, PTPRC, PPM1E, PTPN20, MDP1, PDP2, PPM1M, PALD1, DUSP29, DUSP18, CDC14A, PTPRR, A0A286ZWC1, PPP3CC, PTPRZ1, DUSP12, BCKDK, PTPRQ, PTPN23, PTPRN2, F1RWZ8, PPP4C, STYXL2, PTPDC1, PTPN4,
PTPN9, CTDSPL, LOC100739485, RPAP2, PTPN2, DUSP22, MTMR3, PTPN5, MTMR1, ACP4, ILKAP, LOC100620540, PPTC7, ACP1, DUSP28, PTPRB, LCK, PPEF2, DUSP14, PPP6C, EYA2, PTPN7, PPP1CC, CDC14B, DUSP23,
DUSP15, PPM1K, DUSP10, MTMR2, UBASH3B, MTMR14, PTPN13, MTMR7, PTPRG

GO term: phosphoprotein phosphatase activity
Catalysis of the reaction: a phosphoprotein + H2O = a protein + phosphate. Together with protein kinases, these enzymes control the state of phosphorylation of cellular proteins and thereby provide an important mechanism for regulating cellular activity.
Identifier: GO:0004721
Synonyms: phosphoprotein phosphohydrolase activity; protein phosphatase activity
Parent terms: is a phosphatase activity; is a catalytic activity, acting on a protein
Child terms with annotated genes: protein serine/threonine phosphatase activity (90); protein tyrosine phosphatase activity (99); protein tyrosine/serine/threonine phosphatase activity (75); protein tyrosine/threonine phosphatase activity (7); transmembrane receptor protein phosphatase activity (4); MAP kinase phosphatase activity (19); [3-methyl-2-oxobutanoate dehydrogenase (lipoamide)]-phosphatase activity (1); myosin-light-chain-phosphatase activity (1); protein histidine phosphatase activity (1); histone phosphatase activity (3)
